Organism: Homo sapiens
Source: Human Phenotype Ontology gene annotations

Genes with this phenotype in their diseases (15):
- CTNNB1 (catenin beta 1): Acrofacial dysostosis, Weyers type (ORPHA:952, frequent)
- EFTUD2 (elongation factor Tu GTP binding domain containing 2): Mandibulofacial dysostosis-microcephaly syndrome (ORPHA:79113, very frequent)
- EVC (EvC ciliary complex subunit 1): Acrofacial dysostosis, Weyers type (ORPHA:952, frequent)
- EVC2 (EvC ciliary complex subunit 2): Acrofacial dysostosis, Weyers type (ORPHA:952, frequent)
- FGFR2 (fibroblast growth factor receptor 2): Saethre-Chotzen syndrome (ORPHA:794, frequent)
- FGFR3 (fibroblast growth factor receptor 3): Saethre-Chotzen syndrome (ORPHA:794, frequent)
- FOXG1 (forkhead box G1): FOXG1 syndrome due to 14q12 microdeletion (ORPHA:261144, very frequent)
- KAT6B (lysine acetyltransferase 6B): Blepharophimosis-intellectual disability syndrome, SBBYS type (ORPHA:3047, frequent)
- KCTD1 (potassium channel tetramerization domain containing 1): Scalp-ear-nipple syndrome (ORPHA:2036, very frequent)
- POR (cytochrome p450 oxidoreductase): Congenital adrenal hyperplasia due to cytochrome P450 oxidoreductase deficiency (ORPHA:95699, occasional)
- RAB3GAP1 (RAB3 GTPase activating protein catalytic subunit 1): Cataract-intellectual disability-hypogonadism syndrome (ORPHA:1387, occasional)
- RAB3GAP2 (RAB3 GTPase activating non-catalytic protein subunit 2): Cataract-intellectual disability-hypogonadism syndrome (ORPHA:1387, occasional)
- RBM10 (RNA binding motif protein 10): TARP syndrome (ORPHA:2886, occasional)
- TWIST1 (twist family bHLH transcription factor 1): Saethre-Chotzen syndrome (ORPHA:794, frequent)
- XYLT2 (xylosyltransferase 2): Spondylo-ocular syndrome (ORPHA:85194, occasional)

Further genes annotated to more specific terms (30):
- WBP4 (WW domain binding protein 4)
- MGAT2 (alpha-1,6-mannosyl-glycoprotein 2-beta-N-acetylglucosaminyltransferase)
- RAB11B (RAB11B, member RAS oncogene family)
- STEEP1 (STING1 ER exit protein 1)
- SCNM1 (sodium channel modifier 1)
- PGAP1 (post-GPI attachment to proteins inositol deacylase 1)
- WAC (WW domain containing adaptor with coiled-coil)
- RERE (arginine-glutamic acid dipeptide repeats)
- CREBBP (CREB binding lysine acetyltransferase)
- ZSCAN10 (zinc finger and SCAN domain containing 10)
- SEPHS1 (selenophosphate synthetase 1)
- AASS (aminoadipate-semialdehyde synthase)
- RPL10 (ribosomal protein L10)
- RNU4-2 (RNA, U4 small nuclear 2)
- BICRA (BRD4 interacting chromatin remodeling complex associated protein)
- FIG4 (FIG4 phosphoinositide 5-phosphatase)
- NR2F1 (nuclear receptor subfamily 2 group F member 1)
- KDM2B (lysine demethylase 2B)
- SALL1 (spalt like transcription factor 1)
- GLI2 (GLI family zinc finger 2)
- FLNA (filamin A)
- NUP188 (nucleoporin 188)
- TCF3 (transcription factor 3)
- PIGN (phosphatidylinositol glycan anchor biosynthesis class N)
- KAT6A (lysine acetyltransferase 6A)
- RECQL4 (RecQ like helicase 4)
- PYCR2 (pyrroline-5-carboxylate reductase 2)
- TOR1A (torsin family 1 member A)
- SLC16A2 (solute carrier family 16 member 2)
- AP4E1 (adaptor related protein complex 4 subunit epsilon 1)

Phenotype: Abnormal antihelix morphology
An abnormality of the antihelix.
Identifier: HP:0009738
Synonyms: Abnormal antehelix; Abnormal anthelix; Abnormal antihelix
Parent terms: is a Abnormal pinna morphology
Child terms with annotated genes: Prominent antihelix (17); Hypoplasia of the antihelix (3); Absent antihelix (1); Additional crus of antihelix (4); Angulated antihelix (2); Abnormality of inferior crus of antihelix (2); Abnormality of stem of antihelix (2); Abnormality of superior crus of antihelix (4)
